# abnormal single-strand DNA break repair

Organism: Mus musculus
Source: Mouse Genome Informatics, Mammalian Phenotype annotations of single-gene genotypes

anomaly in the process of repair of single strand breaks in DNA; repair of such breaks is mediated by the same enzyme systems as are used in base excision repair

Genes whose perturbation gives this phenotype (3):
- Tdp1 (tyrosyl-DNA phosphodiesterase 1): Tdp1<Gt(XD105)Byg>/Tdp1<Gt(XD105)Byg> PMID:17914460
- Aptx (aprataxin): Aptx<tm1Pmc>/Aptx<tm1Pmc> PMID:19103743
- Pnkp (polynucleotide kinase 3'- phosphatase): Pnkp<tm1Pmc>/Pnkp<tm1Pmc> PMID:26290337

Identifier: MP:0010947
Synonyms: abnormal single strand break repair
Parent terms: is a abnormal DNA repair
